Compound: PD082119
Species: Homo sapiens
Database: Probes & Drugs

Targets (4):
- JAK3 (Janus kinase 3): biochemical pActivity 5.66
- KDR (kinase insert domain receptor): biochemical pActivity 8.15
- LCK (LCK proto-oncogene, Src family tyrosine kinase): biochemical pActivity 9.4
- MAPK14 (mitogen-activated protein kinase 14): biochemical pActivity 7.6
